microRNA set: NONHSAG008124
Species: Homo sapiens
Database: miEAA, NPInter mature

microRNAs (1):
hsa-miR-1224-3p
